Relations of Homo sapiens CBLN2 in MSigDB transcription factor motif sets, through Pathway Commons

CBLN2 has its expression controlled by MAF; MAZ; MSX1.